Compound: zotepine
Species: Homo sapiens
Database: DrugCentral

Targets (33):
- ADRA1A (adrenoceptor alpha 1A): pKi 8.155; gpcr
- ADRA1B (adrenoceptor alpha 1B): pKi 8.301; gpcr
- ADRA2A (adrenoceptor alpha 2A): pKi 6.686; gpcr
- ADRA2B (adrenoceptor alpha 2B): pKi 8.273; gpcr
- ADRA2C (adrenoceptor alpha 2C): pKi 7.016; gpcr
- ADRB1 (adrenoceptor beta 1): pKi 5.394; gpcr
- ADRB2 (adrenoceptor beta 2): pKi 5.638; gpcr
- CHRM1 (cholinergic receptor muscarinic 1): pKi 7.745; gpcr
- CHRM2 (cholinergic receptor muscarinic 2): pKi 6.854; gpcr
- CHRM3 (cholinergic receptor muscarinic 3): pKi 7.137; gpcr
- CHRM4 (cholinergic receptor muscarinic 4): pKi 6.26; gpcr
- CHRM5 (cholinergic receptor muscarinic 5): pKi 6.585; gpcr
- DRD1 (dopamine receptor D1): pKi 7.54; gpcr
- DRD2 (dopamine receptor D2): pKi 7.96; gpcr
- DRD3 (dopamine receptor D3): pKi 8.19; gpcr
- DRD4 (dopamine receptor D4): pKi 7.41; gpcr
- DRD5 (dopamine receptor D5): pKi 6.606; gpcr
- HRH1 (histamine receptor H1): pKi 9.21; gpcr
- HRH2 (histamine receptor H2): pKi 6.301; gpcr
- HRH4 (histamine receptor H4): pKi 5.704; gpcr
- HTR1A (5-hydroxytryptamine receptor 1A): pKi 6.48; gpcr
- HTR1B (5-hydroxytryptamine receptor 1B): antagonist; pKi 7.2; gpcr
- HTR1D (5-hydroxytryptamine receptor 1D): antagonist; pKi 9.3; gpcr
- HTR1E (5-hydroxytryptamine receptor 1E): antagonist; pKi 6.5; gpcr
- HTR2A (5-hydroxytryptamine receptor 2A): pKi 9.04; gpcr
- HTR2C (5-hydroxytryptamine receptor 2C): pKi 8.54; gpcr
- HTR3A (5-hydroxytryptamine receptor 3A): pKi 6.326; ion channel
- HTR5A (5-hydroxytryptamine receptor 5A): pKi 7.538; gpcr
- HTR6 (5-hydroxytryptamine receptor 6): antagonist; pKi 8.3; gpcr
- HTR7 (5-hydroxytryptamine receptor 7): antagonist; pKi 8.4; gpcr
- SLC6A2 (solute carrier family 6 member 2): inhibitor; pIC50 7.15; transporter
- SLC6A3 (solute carrier family 6 member 3): pKi 5.441; transporter
- SLC6A4 (solute carrier family 6 member 4): pKi 6.821; transporter
